Organism: Mus musculus
Source: Alliance of Genome Resources disease annotations
Evidence codes: IEA electronic annotation; TAS traceable author statement

Associated genes (1):
- Dnaaf4 (dynein axonemal assembly factor 4): implicated, TAS (Dnaaf4<tm1.2Jjlo>) PMID:23872636 | implicated via orthology, IEA based on DNAAF4 (Hsa)

Disease: primary ciliary dyskinesia 25
A primary ciliary dyskinesia that is characterized by autosomal recessive inheritance with inner and outer dynein arm defect, recurrent upper and lower airway disease, bronchiectasis, decreased fertility and variable occurence of laterality defects and has material basis in homozygous or compound heterozygous mutation in the DYX1C1 gene on chromosome 15q21.
Identifier: DOID:0110615
Synonyms: CILD25; primary ciliary dyskinesia 25, with or without situs inversus
Parent terms: is a primary ciliary dyskinesia
